Set: Intermediodorsal nucleus of the thalamus
Species: Mus musculus (genes given as human orthologs)
Database: Harmonizome dataset Allen Brain Atlas Adult Mouse Brain Tissue Gene Expression Profiles
Set type: tissue
Association: gene-tissue associations by differential expression of gene across tissues
Measurement: gene expression by in situ hybridization

High expression (876):
GCAT, GABRA3, CENPI, TEX47, OPRM1, HDAC9, CDAN1, BMERB1, TRPM8, CACNA1B, SNX29, NPHS1, PGK2, IL4R, HEXD, CCL4, TUBGCP6, GALK2, FIGN, C4orf50, SYP, STX5, SLC10A5, EPHA1, SUCO,
DIXDC1, ANAPC7, PRDX4, PAXX, UNC80, MRPS28, GPR153, EXOC1, CREG1, GSS, SNX31, LARP7, PCDHA11, CACNB2, LDHD, SLITRK6, PCDHA3, TMEM150A, REST, COL25A1, AP2A2, FERMT3, UBR7, TSPEAR, BMS1,
SHISA9, UBAP2, ADGRA1, DDX18, TAF1, SCGB1A1, SLC29A1, TLK2, COL12A1, RUSC2, CLN6, GGPS1, JADE3, SERPINB4, NOTCH4, ESYT2, CRYL1, SPSB3, ZMYM6, ETS1, ILK, HJV, AGFG1, NTNG1, GSTO2,
MCUB, ZNF423, DPYD, AXIN2, L1CAM, ABHD16B, CNTN4, TOX3, NEURL2, DKK2, MRGBP, ARHGEF5, PPP1R3D, UBQLNL, GUSB, SCAND1, PIK3C3, MAST1, RDH12, GABBR2, MAOB, HRH3, RNF223, NMNAT2, CEBPG,
UFL1, SUSD3, EPB41L4B, PTP4A3, GRIK4, RASL11A, FLNB, GAP43, TSPAN4, FAM20A, ZYG11A, AJUBA, ENDOU, HOOK1, TRAF3IP2, PAMR1, POLR1F, ZWILCH, HACD4, MON1B, ADAMTS15, ANKRD34C, TOX, MAP3K14, EXOC3L4,
OR5J2, AKR1E2, VPS72, TM7SF3, LEFTY2, CHRNB2, CCER1, APCS, OR1L6, DNAJC6, RAB3C, UMODL1, BCL2A1, TIMP3, ADAMTSL2, SCAI, BMAL1, ZMYND19, ACOT13, AVPI1, CRYBG1, STARD6, C16orf96, SHC1, SPMAP1,
GALR2, BLOC1S1, XYLT2, DYNC1LI1, IYD, KPNA2, RETREG1, RGS11, LRRC8B, PHKA2, LYPD4, CLVS1, ATOSB, HSD17B14, KLRD1, PMVK, VSIG10L, TMEM150C, CRB1, HAUS1, LRTM2, ARL3, ZFX, NECAB1, SLC51B,
ZNF565, EML1, TMEM202, SDK2, CHST10, CCAR1, RFLNB, LYPD6, PLBD1, TUBB3, EEF1G, SUB1, VWC2, PALM2AKAP2, ATG4A, SLC6A7, CACNG4, AGR3, MVD, VWA3B, MEPE, AKAP13, FAM8A1, IFITM3, SPOCK1,
CREBBP, HMMR, MIMS2, CLPSL2, DALRD3, AGGF1, PRKG2, LRFN2, INPP4B, HEMGN, CLEC6A, ERCC8, EPB41L4A, FHOD3, SHC3, SNTB1, GRID2IP, ZMAT4, ZNF428, SPTBN1, DPYSL5, WDR4, METTL8, STOX2, ABCC5,
CLMN, ABCA12, PATL2, SLF1, SOCS2, TRPM6, CD72, CTNNBIP1, EHBP1, ZAP70, PDCD1, SEMA4C, RUNX1, GRM1, GBX2, NT5DC3, USP4, IL12A, TMEM68, LMAN1L, KRT71, URM1, PKMYT1, CAPN10, CBLN4,
PPARGC1A, TMEM236, SLC23A2, NCF1, BTLA, PTPN3, CARD11, GCKR, DYNLRB1, THSD7B, MAPT, ADGRL3, RCSD1, PHETA2, HPSE2, ZFP62, ALG14, IRAG1, PGLYRP3, TCF7L2, GPC1, LYPD8, AFAP1, MED12L, TLN2,
SLC11A1, MICAL3, ERCC4, SH3D19, SRGAP1, PRELID1, ERO1B, C19orf67, TRAF4, GRM2, ENAM, ATF5, TTC24, DCTN1, SERGEF, GSTM3, PADI4, SLC24A3, MTHFS, ACSM2A, CNTRL, MIF4GD, GTF2IRD1, PTPN4, MXD1,
CSPP1, CCDC28A, CDH4, SHOX2, OR51I2, SLC1A5, LTN1, NEU4, CEP112, MYCBP, SETBP1, FANCD2OS, GBX1, OSBPL5, KCNJ12, FFAR2, PDP1, LHFPL2, GRB14, PLK4, MYO3A, KCNC2, DMXL1, GLB1L, KLF6,
PPARD, ATP11A, GPR151, MYO9A, GLCE, C1orf54, TMOD2, PPP4R4, SMAD1, POLK, TENT5D, MRPL57, PPP1R16A, TESPA1, MYO1B, CLNK, CDH7, PRR23A, PCDHA1, ABCB4, SLC35D1, ARL14EP, HSPH1, FAAP100, FRYL,
GPAT2, GRIN2D, IZUMO3, CCNC, MICOS13, CERT1, CMTM7, ABHD12B, SLC39A8, PGGT1B, ADRA2B, GRM7, KDELR2, PPIA, ADH4, INPP5A, LINGO2, VPS52, CACNA1G, ELF1, DEDD, BRD7, MRPS7, PCDHA4, JPT2,
INSL6, LBX1, ZNF182, EVL, PROKR1, DOHH, ZDHHC22, CPSF1, PCDHA7, MAD2L2, CCDC136, SCN11A, NIN, SLC17A8, ARID5B, CLYBL, ITM2B, TTC27, PRPF6, TGFB1, NDRG4, GABRA4, NDC80, SLC71A2, MICAL2,
ZMYND15, CYB561D1, STUM, PROCR, LEF1, BIRC6, PTPN14, EML3, SLC17A6, MMGT1, OR52B2, CLASP2, MB21D2, NDP, ALDOB, OVGP1, PLEKHG1, TNFRSF10A, CRADD, ATP10A, GPR4, SHOC1, ADAMTS13, SYN2, PLCB4,
RNF8, EPS8L2, MAU2, RREB1, VSIG10, FZD6, FRAS1, TDRD7, KCNA4, RAD50, ADARB1, SEPTIN5, NRIP3, ALK, OR2AG1, FGF7, HOATZ, USP40, NEO1, STARD10, PARD6G, CCDC57, UCHL1, BPIFB4, EQTN,
SPTAN1, TBK1, SLC29A2, TNFSF18, NOS2, TLR1, CTNNB1, ATG5, ZDHHC11, MAP3K12, NPR1, DCDC2, DDHD1, UBA2, PCK2, SNAPC3, IGFBP5, ZHX3, ALPK1, MED11, CTLA4, RTP1, PLXNB3, TMEM232, SMARCA1,
ZCCHC18, RCAN2, RSBN1L, MARCO, RNF133, OR6A2, IKZF4, RAB4A, PDS5A, LHFPL3, CYLD, PSTPIP2, ATF1, SLC6A18, SLC26A9, TTC5, RC3H1, KRIT1, RNF130, SFXN2, NKAPD1, AKR7A2, FBXW11, OR10Q1, KCTD10,
SLC5A9, SLC24A4, C1orf74, METTL27, BBX, BTNL9, ERRFI1, GGNBP2, TRMT1, CIAO2A, SEPTIN10, WNT5B, PRKCH, VSIR, TRDN, LAMP3, MUC15, RAC2, PEMT, RIOX2, VAV2, ZDHHC17, SCARF2, UNC45A, SPAG4,
CDADC1, DYNLT4, CDKL5, LHFPL6, ARHGAP19, ADAM21, OCSTAMP, SLC35E2B, WRAP73, ANKRD6, SH2D6, EGR4, ZNF384, USP53, LRRC7, PCDHGB3, CNTNAP3, IGSF5, FUT7, FAM217B, STAU2, MYNN, SAV1, ADAMTS16, TPST1,
TUBGCP5, GPKOW, C1D, CFAP74, ODAD2, SNAP47, NEK1, STX3, FBXO36, CD300LG, MARK4, AP2A1, SRPX2, SNUPN, ZSCAN26, NDST1, PEA15, CHD8, LIN37, EIF4E2, NXPH1, RIMS2, GDF11, MYT1L, CXCL6,
NFATC1, CD274, SNX22, APIP, OR13A1, REG1B, DCC, PDE6C, TPH1, PRSS35, COLGALT1, RBM45, SDR16C5, TAGLN2, SELENOW, RORA, IGFBP7, VAPB, FOXA2, SGIP1, LRRTM1, FCGR2B, MAN2B2, ANKRD13D, GSTM2,
CWC22, CACNA1C, LPAR6, HERC2, PLEKHH2, SLC4A3, CRMP1, RBFOX1, ZNF804A, EXOSC5, IFT57, SH3KBP1, TEX26, PCDHA9, EIF2B3, FAR2, SCRN1, SERPINB2, MAP10, EMC2, TET2, BTBD16, PARP1, TPD52, TRMT10C,
SPATA18, CYTH2, GKAP1, ACSL3, SLC71A1, OR1S1, FABP6, IFT70A, TP53, TRPS1, ZNF665, FZR1, TMEM126B, CFAP20DC, MRGPRD, COL4A3, SLC35B1, PKD1L2, KDM3B, ALDH4A1, GJA8, CDHR4, GJD4, NUP210, CEP55,
RAMP3, ORC2, CALB1, CDKL1, SENP8, ARG2, FARP1, FGD3, RHOC, PLCE1, WRNIP1, RAD1, USP35, CALHM5, AMOTL1, ACVR2B, GRK3, SLCO1A2, UXS1, IL18RAP, ZNF616, F11R, KCNIP4, REV1, PLXNC1,
SCUBE2, MITF, DUS2, PEX7, SLC22A16, C14orf39, DIPK1C, ZNF569, JUP, GDPD3, LOC100505767, GLT6D1, TECTA, SH3BP4, PAPPA2, SECISBP2L, EXOC3, NEB, GNRHR, DOCK8, BCORL1, PCDHGB7, ADARB2, DDX50, NDUFS6,
CCDC157, DOCK7, RASSF10, TM4SF20, MRRF, RDH11, DOP1A, INTS3, SPSB2, CASP2, MYO1H, SLC25A17, UQCC2, OR4C3, STXBP2, ZNF580, GRK1, TCF20, FARSA, HTR2C, SUMO3, GPX5, PTBP1, TMEM87B, LONP1,
GRM4, CDYL, PRKCD, DGKI, TEX264, EHMT2, WDR45, RGS16, TEDDM1, SNTG2, RIMS1, ARHGEF40, NFKB2, SOX21, MYEF2, CLDN19, KIF26A, PCDHA5, EVI2B, LRIT2, VANGL1, ZSCAN21, WDFY4, SNX33, CWH43,
COA3, SAMD5, TNNT1, NLGN3, LTC4S, SIK3, RGCC, CDH24, MAK, MAPK8, MGAT5B, IGSF21, FZD9, IL1RAPL2, ZFR2, ZNF551, LSM1, ICA1L, EPHA6, WDR33, PLEKHN1, SNORC, ADAMTS19, WNT4, AKAP10,
GNG3, VASH1, IL5RA, ARMCX1, TMEM107, RIMS3, RINT1, NALF1, YARS2, ADAMTS3, VAMP5, TSPAN10, FLRT1, SPTLC2, NPFF, TRIM40, SOCS6, CHAF1B, PSMD8, CACNA1S, QPCTL, RASA4, CACNA2D3, HDGFL2, PLPP7,
AGRN, BNC1, CIB3, GPR61, ZBP1, SEMA3G, ROBO1, FBXO42, RNF6, GC, ABT1, RING1, BLOC1S2, CENPK, TMEM245, CEMIP2, ANKRD52, MRPS25, HDAC5, RIPOR2, SYT9, NR3C1, ATAD3A, GTPBP3, TMEM164,
BCL7C, CACNG5, CUZD1, TRPM2, AFF3, GTF2H3, ERP44, RAB37, CAPN6, RELCH, GOT2, KCNMB1, TMEM190, YBEY, CTNND1, PEAK1, FZD2, DZIP3, LRRC3B, LRRN2, SPACA7, MYO5A, PTGER4, CHCHD3, MTHFR,
SOX2, TEX35, ERGIC1, IGHMBP2, CSF3R, POU5F1, RHOBTB2, PDE7B, FGF23, CYP46A1, SFR1, LAMC3, ZC3H11A, ME1, EIF2S1, MFSD1, AKAP1, FAM20C, KAT14, MTNAP1, DNAH12, HAUS6, CCNE1, ALG6, USP28,
ZBTB2

Low expression (705):
DBH, COL23A1, TSLIG3A, ZC3HC1, SERPINI1, TMEM218, ILF2, RBBP8, GPATCH8, IGF2BP2, PKIG, GDI2, UBA1, CCR1, ADRA2A, FUT1, SERPINE1, LEFTY1, TUFM, POFUT1, GLTPD2, SIPA1L1, GCGR, CSTPP1, DKKL1,
SIGMAR1, GZMH, MMP23B, NFXL1, PLA2G2D, PRP4K, CRY1, SAMD8, LXN, UGP2, GTF3C4, ACTC1, ULK4, CSTF2T, GARIN1B, C17orf67, PSKH1, ACTRT2, SLC26A6, KIFC1, CLIP4, FAM78A, HMOX1, RUNDC1, MINDY2,
CRTAP, MST1R, RAX, PLAG1, SLC7A14, BCL7B, CCNB2, CCPG1, CAMK2G, PDIA3, FCRL1, ARPP19, SERPINA5, TAX1BP1, SF3B3, HSPB2, HYKK, MYOC, PSMD10, ATL2, TAMM41, HSPA14, POLD3, THRSP, AUNIP,
SPMIP5, CCDC106, MFSD2B, ADCY3, MOCOS, MPPE1, MAPRE1, OTUD6B, PIF1, U2SURP, TTBK1, BOLA3, CPLANE2, REL, ERLIN2, ZIK1, WDR73, DSE, LAMTOR1, PLCZ1, CLIP1, SNX7, PRELID3A, CRISPLD2, ADRA1A,
INSM2, ABCA8, ALKBH5, SFTPA1, LIFR, PNKD, GDF9, CLEC16A, TIPE2, SCG3, CPN2, GPX6, TPP1, RBM46, UNC5A, SVIP, RRP36, APOB, ZNG1A, COX17, ABCC1, PAPOLA, CDH1, SOCS5, PLA2G10,
ANO9, TMEM140, DELE1, SIX1, OR2V2, SDCBP, USH1C, NAPA, ROR2, MRPS6, IDO2, NFATC4, CD177, LSM4, MLEC, CDH9, VGLL4, FANCA, ING4, AGFG2, CDK2AP1, KCNIP1, CFL1, PSMD1, MAGEA10,
NIFK, SAMD4A, TIGD5, TOR1B, ARHGAP22, CSRNP2, SLC19A2, EVC2, SLC7A6, TRAPPC2, DCUN1D3, DHH, PSMD7, POP5, HNRNPH2, SLC25A45, DPF2, IL11RA, PRKAG3, IGSF3, ZNF567, AGTR1, GSTM5, TEX2, OLFML2B,
HYCC1, KRT34, IGF2BP3, NRXN1, TRIM38, TAS2R14, STUB1, DDX4, HEYL, MTHFD2, GAD1, ELMOD1, OAZ2, LCN12, SNRNP27, HTRA1, APOA4, DCAF17, PTGR1, SSBP2, KRT31, C21orf91, TOMM40, CPB1, TMEM37,
NABP2, FETUB, TMEM88, SPATA13, SLC7A2, ACOT1, TMEM52B, ANKRD40, NEK2, TMEM147, SLC35B2, TSPO, TPK1, UBASH3B, PIBF1, TAOK3, SP6, KHDRBS1, APOBEC4, LYST, STAB2, ZC3HAV1, DVL2, LRRN4CL, HMG20B,
ANKLE2, CIP2A, ARFRP1, DPPA5, MARK2, ZNF24, LYSMD1, NOTCH2, ARF4, ZBTB25, MDGA1, TFRC, ERI2, TERB1, RAB5IF, FAABTP, POLR2H, SLC4A10, SCP2, TNFRSF12A, TPST2, MIDN, TGFBR3, SSC4D, CMKLR1,
BMP3, SLC45A3, PPP2CA, SOFU1, KLHL15, IKZF5, PAWR, DGKB, SLC9A5, PABPC4, TRH, SCRG1, NIBAN1, ADAM11, ADRA2C, ATF3, CD8A, RYR2, OMD, THBS1, HYAL2, STAT5B, PODN, LCLAT1, DIO3,
SRGAP3, HK3, CBY2, GANC, UBE2V1, MCEMP1, NUFIP2, DMGDH, SLC32A1, TCF23, C16orf86, SLC16A14, POC5, SNRPB2, SF3B4, B9D2, CMTM3, COL14A1, RMND5B, ME3, WSCD2, LAMP5, ROM1, COL6A1, DCUN1D4,
B4GALT2, CAD, AP3S1, PADI3, CPA2, SSMEM1, SIAH3, GFY, NFIB, TEX12, KRT25, PLPP6, RAPGEF3, HES6, VASN, PFKFB3, DHDH, PHLDA2, TBR1, SERPINA10, CCDC9B, RPS4Y1, C19orf38, SKIC3, SCMH1,
AIF1L, MAIP1, SAMD4B, ABLIM2, PCP2, EPB41L1, DACT2, GULP1, PDZK1, SHPK, GALK1, UBE2B, CTSW, HTR3B, MIOS, SHKBP1, C10orf71, IGFN1, GAD2, TNNT3, KCNC4, RCOR1, PFDN1, CIZ1, VPS37B,
SLK, GHSR, TGM1, DNAJB12, C3orf38, HYCC2, GMFB, ZFYVE26, BLOC1S3, POLE2, ZBTB18, RPS20, MMP2, DIPK2A, THOC2, PGM5, ZNF583, ROCK1, YJU2B, C12orf43, CHMP3, FBN1, MFSD8, CA7, NDUFV1,
ATP4B, EMID1, ZKSCAN1, PARM1, C1QBP, CYB5D2, HOXD4, TTC9B, TWF1, TBC1D30, BCL2L13, QTRT2, HSH2D, KANSL1L, PIGG, PLA2G4B, RALGAPA2, TM9SF2, CD3E, ATOX1, POMT1, MRPL46, PRSS22, NAA10, TMEM60,
AFF4, C8orf33, COL20A1, FBXL20, GFM2, TMCO5A, CD22, NEUROD2, DEPP1, ATP2A3, TAX1BP3, CYB5R1, NDUFV2, DOK4, IHH, NUMA1, AK3, MUC6, PTPRK, RNF157, RAI2, THUMPD1, TBX19, PGM2, NKAP,
VSIG1, ACER3, IRAK4, ROMO1, GMPPB, NRAP, MAPK14, FABP12, KCNK13, SLC28A2, SAP30L, MARCHF10, FRAT2, PTGER3, SLC16A8, ARHGEF19, VANGL2, APOBEC2, PHACTR1, HCN1, TMPRSS6, UIMC1, HLA-A, STARD8, DLG2,
LPXN, BORA, CD7, MFAP1, SMARCE1, SOST, SPNS2, ANKLE1, GSE1, PAX9, SLC6A2, KLK8, SLC25A30, OR51A7, TMEM26, XYLB, WDR70, RAB39A, POFUT4, SHROOM2, RHOQ, TRIM7, SMYD5, RORC, BUB1,
AAMP, TNPO1, LRRC58, CDV3, KCNA3, RAB2A, TPPP2, BRI3, NDUFA12, XK, DHX34, ACO2, RCAN1, H2BC10, PHTF1, UBE2E2, TFAP2B, XPR1, SOAT2, SLC19A3, TMTC1, PSENEN, FKBP14, SLC44A1, TMEM102,
ARHGEF9, PXN, TMEM253, PRICKLE3, RNF170, MAD2L1, PRKCI, BRD8, KRT27, CTBS, MIEN1, GOLGA7B, RABL3, MALSU1, SMARCC1, METTL24, BATF2, SCX, RNF207, CDC26, PDCD11, CSAD, CYP27B1, SLC2A12, GBGT1,
PPA1, CDH23, ZCCHC8, PDZK1IP1, PTGES3, PLA2G4D, SLC44A3, EEF1D, LOC646862, DNAJB11, TMEM139, DNAJC12, OR10P1, CCR7, CORO1A, HCK, KRT39, B3GNT4, RAB8A, TRMT13, OTOR, CASR, C16orf78, OAS3, AZGP1,
FUNDC1, LOC100505478, GORASP1, STAC2, DHX29, SPTY2D1, NCSTN, ANKRD9, CXCL17, ACKR1, TSLIG3B, WASHC1, TAS2R39, TMEM98, IPO11, MAT1A, LARP4B, METTL13, DUOXA2, ABCB6, ITPRIP, CEP162, RSF1, ANTXRL, SFTPD,
EXOC7, LPCAT2, RBM28, POLR2G, SHCBP1, SH2D4A, ITIH4, BORCS8, ZNF326, ATP6V1D, IL17RD, LPIN3, EIF3B, PCBD2, SLC30A10, KRTAP13-2, KCTD21, CSNK2B, C8orf58, CPXM2, AOX1, TMOD1, SDF4, SLC34A3, TMEM59L,
SIRPB1, FKBP8, SLC25A16, IFNG, SMPX, NCR1, RARB, XPOT, ELP4, EIF2AK1, ZNF322, ACACB, PELP1, NPTX1, CREM, STN1, MTERF2, ISL2, KRT4, YOD1, STON1, CARNS1, BRICD5, CCDC12, UBE2M,
TRIM54, TTC23, DHX38, ADORA2A, LDLRAP1, MED28, PGAP6, LENEP, PFN2, PYCR3, DMWD, ZNF48, KCNAB3, CCDC6, DOK1, UFM1, RNF24, DDN, MTF1, PIGA, TOP3B, SBNO1, ADGRA3, HPCA, ELAVL1,
MMD2, PPHLN1, WDR27, KCNV2, EXOC2, KIF23, CABP7, ZDHHC13, PLEKHG4, BTN1A1, GPT, HNF1B, PLXND1, TLX3, CFAP58, VDAC3, POMK, RBCK1, MAPKAPK3, EPS15L1, GCLC, ZEB2, TNKS2, ARHGEF26, DRAM2,
MTMR2, CCL2, GPN2, VPS41, EDN3, METRNL, HTR5A, DQX1, RPS18, RAP1GAP2, AGK, KPLCE, CTSE, FAM228A, CLU, ACTR3, RAB3GAP2, NGEF, PLEKHA1, TG, HHIPL1, URB1, MCM3AP, GTF2E2, DENND1C,
B4GALT6, PKN1, DLGAP2, SLC30A8, DPM2
